# MAFA human tf ARCHS4 coexpression

Organism: Homo sapiens
Source: Enrichr library ARCHS4 TFs Coexp
Set type: genes whose expression correlates most with the named gene across public RNA-seq samples
Resource: http://amp.pharm.mssm.edu/archs4

Genes (299):
ABCC8 ABLIM2 ABRA ACAT1 ACTA1 ACTN2 ACTN3 ACVR1C ADCYAP1 ADPRHL1 ADSS1 AGL AK1 ALPK3 AMPD1 ANKRD2 ANKRD23 ANKRD39 ANO5 APOBEC2 ART1 ART3 ASB10 ASB11 ASB12
ASB2 ASB5 ASF1B ATP2A1 BBS5 BIN1 BMP5 C10orf71 CA3 CABP7 CACNA1S CACNB1 CACNG1 CALML6 CAND2 CAPN3 CASQ1 CASR CAV3 CFL2 CH17-472G23.4 CHRNA10 CIROZ CKM CKMT2
CLCN1 CLIC5 CMYA5 COQ10A COQ8A CORO6 COX6A2 COX7A1 CPE CSRP3 CT476828.20 CT476828.21 CT476828.5 DCAF6 DDIT4L DES DHRS7C DNM1P34 DUSP13B DUSP26 DUSP29 DUX4L19 EEF1A2 ELAPOR1 ENO3
ENPP2 ENTPD3 ERO1B FAM174B FAM222A FBP2 FBXO40 FFAR1 FHL1 FHL3 FITM1 FXYD1 FXYD2 FYCO1 G6PC2 GAD2 GAMT GCK GLP1R GRIP2 GYS1 HADH HEPACAM2 HHATL HJV
HRC HSPB2-C11orf52 HSPB6 HSPB7 HSPB8 IAPP IDI2 INS-IGF2 JPH1 JPH2 KBTBD12 KBTBD13 KCNJ11 KCNJ12 KCNK16 KCNK3 KIF1C KLHL31 KLHL34 KLHL38 KLHL40 KLHL41 LBX1 LDB3 LMCD1
LMOD2 LRRC14B LRRC2 LRRC20 LRRC30 LRRC39 MACROD1 MAMSTR MB MNX1 MRLN MSS51 MTUS2 MUSTN1 MYADML2 MYBPC1 MYBPC2 MYF6 MYH1 MYH2 MYH7 MYL1 MYL11 MYL2 MYL3
MYLK2 MYO18A MYO18B MYO3A MYOM1 MYOM2 MYOM3 MYOT MYOZ1 MYOZ3 MYPN NEB NEURL1 NKX2-2 NKX6-1 NMRK2 NPTX2 NR0B1 NRAP NT5C1A OBSCN PACSIN3 PARM1 PARVB PAX6
PCSK1 PDE4DIP PDLIM3 PDX1 PEBP4 PERM1 PFKFB1 PFKFB2 PFKM PGAM2 PGM1 PGPEP1L PHKA1 PHKG1 PHYH PLCXD3 PLPP7 PPDPFL PPP1R1A PPP1R27 PPP1R3A PPP1R3C PRKAG3 PROB1 PTEN
PTP4A3 PTPN3 PTPRN PYGM RAP1GAP2 RASA4 RASA4B RASGRF1 RBM24 RORC RP11-192H23.4 RP11-451G4.2 RP11-64B16.2 RP11-766F14.2 RPH3AL RPL3L RPL7P3 RRAGD RTN2 RYR1 S100A1 SAMD11 SAR1B SCG3 SCG5
SCGN SCN1B SCN4A SEMA6C SGCA SGCG SH3BGR SHISA4 SHISAL2B SLC25A34 SLC25A4 SLC2A13 SLC30A8 SLC38A9 SLC7A8 SLN SMCO1 SMPX SMTNL1 SMTNL2 SMYD1 SNTA1 SPEG SPTB SRL
STAC3 STBD1 STYXL2 SVIL SYNGR4 SYNM SYNPO SYNPO2L SYPL2 SYT13 SYT7 TACC2 TCAP TCEA3 TMED6 TMEM38A TMEM52 TMOD1 TMOD4 TNNC1 TNNC2 TNNI1 TNNI2 TNNT1 TNNT3
TPM2 TRDN TRIM54 TRIM63 TRIM7 TSPYL1 TXLNB UCN3 UCP3 UNC45B USP13 USP17L23 USP17L9P USP2 VGLL2 WI2-1896O14.1 WNT4 WSB2 WSCD2 XIRP1 XIRP2 YBX3 YIPF7 ZDHHC2
